Disease: Langerhans-cell histiocytosis
Species: Mus musculus
Database: Rat Genome Database disease ontology annotations
Description: A histiocytosis that is characterized by clonal proliferation of Langerhans cells.
Identifier: DOID:2571
Synonyms: generalized histiocytosis; Hand Schueller Christian Disease; Hand Schueller Christian Syndrome; Hand Schüller Christian Disease; Hand Schüller Christian Syndrome; Hashimoto-Pritzger Disease
Parent terms: is a interstitial lung disease; is a histiocytosis
Evidence codes: IAGP association of genotype and phenotype

Genes annotated directly (1):
- Braf (B-Raf proto-oncogene, serine/threonine kinase): IAGP from MouseDO
